# arginyl-tRNA aminoacylation (GO:0006420)

Organism: Mus musculus
Source: miEAA, GO Annotations indirect mature

microRNAs (2):
mmu-miR-15a-5p mmu-miR-425-5p
